Lung Neoplasms
Homo sapiens, Rat Genome Database disease ontology annotations

Tumors of the LUNG.

Identifier: DOID:9005172
Synonyms: lung neoplasm; pulmonary neoplasm; pulmonary neoplasms
Parent terms: is a lung disease; is a Respiratory Tract Neoplasms
Child terms with annotated genes: pulmonary venoocclusive disease 2 (1); lung cancer (6902); malignant mesothelioma (146); lung benign neoplasm (2); Bronchial Neoplasms (2348); Lung Carcinoid Tumors (4); Carney Triad (3)
Further genes annotated only to more specific terms: 6760
Evidence codes: EXP inferred from experiment; IAGP association of genotype and phenotype; IDA direct assay; IEA electronic annotation; IEP expression pattern; IMP mutant phenotype; ISO sequence orthology; TAS traceable author statement

Genes annotated directly (307):
- A2M: EXP from CTD PMID:17902193
- ACE: EXP from CTD PMID:21552421
- ACSM1: EXP from CTD PMID:17114358
- ACTB: EXP from CTD PMID:23692979
- ADA: EXP from CTD PMID:2305558
- ADAM28 (ADAM metallopeptidase domain 28): EXP from CTD PMID:20544843
- AGER: IEA from GAD PMID:15118671
- AKT1: EXP from CTD PMID:12511591
- ALOX12: ISO PMID:7511046
- ALX4: EXP from CTD PMID:24037716
- ANK3: EXP from CTD PMID:27935865
- ANKRD18A: EXP from CTD PMID:23131552
- ANKRD20A2P: EXP from CTD PMID:29054765
- ANXA2: EXP from CTD PMID:20682992
- AOC4P: EXP from CTD PMID:32325081
- APC: EXP from CTD PMID:18337602
- APOA1: EXP from CTD PMID:19180532
- APOC3: EXP from CTD PMID:19180532
- APOE: EXP from CTD PMID:19180532
- AR: EXP from CTD PMID:30008631
- ARHGEF5: EXP from CTD PMID:29054765
- AS3MT: EXP from CTD PMID:36399430
- ATG101: EXP from CTD PMID:27935865
- ATOX1: EXP from CTD PMID:23624903
- AVPI1: EXP from CTD PMID:27935865
- AZGP1: EXP from CTD PMID:18978557
- BAP1: EXP from CTD PMID:26719535
- BCL2L1: EXP from CTD PMID:16007126
- BECN1: EXP from CTD PMID:22481206
- BHLHE41: EXP from CTD PMID:27935865
- BIRC5: EXP from CTD PMID:15981204
- BRCA2: EXP from CTD PMID:24880342
- CA12: EXP from CTD PMID:27935865
- CALML3: EXP from CTD PMID:27935865
- CASP7: disease progression, IDA PMID:23979166
- CASP8: EXP from CTD PMID:17450141
- CAV1: EXP from CTD PMID:29247004
- CBX5: IMP PMID:22900142
- CBX7: IEP PMID:22214847; ISO PMID:22214847
- CCAT1: EXP from CTD PMID:26752646
- CCL18: EXP from CTD PMID:23349697
- CCN1: EXP from CTD PMID:27935865
- CCN2: EXP from CTD PMID:21552421
- CCND1: EXP from CTD PMID:11307925
- CCNG1: EXP from CTD PMID:16289808
- CD274: EXP from CTD PMID:27692344
- CDC5L: ISO PMID:14647414
- CDH13: EXP from CTD PMID:18337602; IAGP PMID:9737784; ISO PMID:17971904
- CDKN1A: EXP from CTD PMID:12466968
- CDKN1B: EXP from CTD PMID:12466968
- CDKN1C: EXP from CTD PMID:20512841
- CDKN2A: EXP from CTD PMID:11872642; ISO PMID:11872642; ISO PMID:19409458
- CEACAM1: EXP from CTD PMID:21552421
- CES1: EXP from CTD PMID:17114358
- CHD4: EXP from CTD PMID:30008631
- CHEK2: EXP from CTD PMID:24880342
- CHRNA2: EXP from CTD PMID:28604730
- CHRNA3: EXP from CTD PMID:18385738
- CHRNA5: EXP from CTD PMID:18385738
- CHRNA7 (cholinergic receptor nicotinic alpha 7 subunit): EXP from CTD PMID:24089524
- CHRNB4: EXP from CTD PMID:18385738
- CHST15: EXP from CTD PMID:27935865
- CLCA2: EXP from CTD PMID:27935865
- CLPTM1L: EXP from CTD PMID:18978787
- CLTB: EXP from CTD PMID:27935865
- COL6A1: EXP from CTD PMID:23692979
- COX17: EXP from CTD PMID:23624903
- CPE: EXP from CTD PMID:27935865
- CRP: EXP from CTD PMID:17114654
- CTNNB1: EXP from CTD PMID:18372914
- CWH43: EXP from CTD PMID:27935865
- CXCL14: EXP from CTD PMID:20562917
- CYP1A2: EXP from CTD PMID:22072123
- CYP1B1: EXP from CTD PMID:11376689
- CYP24A1: EXP from CTD PMID:22797725
- CYP2A6: EXP from CTD PMID:10441482
- CYP2E1: EXP from CTD PMID:1673675
- DAB2IP (DAB2 interacting protein): EXP from CTD PMID:22046421
- DAPK1: EXP from CTD PMID:15172992
- DDR1: EXP from CTD PMID:21552421
- DNAI7: EXP from CTD PMID:15064703 | susceptibility, ISO PMID:16862160
- DNASE1L3: EXP from CTD PMID:21720004
- DNMT3A: EXP from CTD PMID:26192916
- DOK1: EXP from CTD PMID:20139980
- DOK2: EXP from CTD PMID:20139980
- DOK3: EXP from CTD PMID:20139980
- DPYD: EXP from CTD PMID:19020767
- EAF2: EXP from CTD PMID:20564326
- EEF2: EXP from CTD PMID:21554491
- EFEMP1: EXP from CTD PMID:17671114
- EFNB2: EXP from CTD PMID:27935865
- EGFR: EXP from CTD PMID:18927287; IEP PMID:11894009
- EGR1: EXP from CTD PMID:27935865
- EHMT2: EXP from CTD PMID:20940408
- EMX2 (empty spiracles homeobox 2): EXP from CTD PMID:20697358
- EPHX1: EXP from CTD PMID:17114358
- ERBB2 (erb-b2 receptor tyrosine kinase 2): EXP from CTD PMID:12483526
- ERBB3: EXP from CTD PMID:12483526
- ERCC1: EXP from CTD PMID:30453383
- ERCC2: IEA from GAD PMID:15118671 | susceptibility, IAGP PMID:17498557
- ERCC3: susceptibility, IAGP PMID:16835333
- ERCC6: EXP from CTD PMID:17854076 | susceptibility, IAGP PMID:18789574
- ERGIC3: EXP from CTD PMID:27588471
- ESR1: EXP from CTD PMID:11872642
- FAS: EXP from CTD PMID:26192916
- FEN1: EXP from CTD PMID:28371273; ISO PMID:17589521
- FGF9: EXP from CTD PMID:20464547
- FGFR1 (fibroblast growth factor receptor 1): EXP from CTD PMID:21936542
- FGFR2: EXP from CTD PMID:17311802
- FHIT: EXP from CTD PMID:10959838
- FOS: EXP from CTD PMID:16289808
- FOSB: EXP from CTD PMID:27935865
- FOSL2: EXP from CTD PMID:27935865
- FOXD4L3: EXP from CTD PMID:29054765
- FOXD4L5: EXP from CTD PMID:29054765
- FOXM1: EXP from CTD PMID:16489016
- FOXP3: EXP from CTD PMID:34166680
- FUBP1: EXP from CTD PMID:35915169
- GAST: EXP from CTD PMID:11208460
- GATA6: EXP from CTD PMID:16271038
- GC (GC vitamin D binding protein): EXP from CTD PMID:17902193
- GCLC: EXP from CTD PMID:27935865
- GGT5: EXP from CTD PMID:9374738; ISO PMID:9374738
- GJA1: EXP from CTD PMID:15166089
- GJB1: EXP from CTD PMID:15492231
- GPX1: EXP from CTD PMID:11103801
- GPX3: EXP from CTD PMID:19180532
- GRB7: EXP from CTD PMID:21552421
- GSTM1: EXP from CTD PMID:17114358; IEA from GAD PMID:15118671
- GSTM5: IEA from GAD PMID:15118671
- GSTP1: EXP from CTD PMID:17909032
- GSTT1: EXP from CTD PMID:17000715
- HES1: EXP from CTD PMID:17804716
- HEY1 (hes related family bHLH transcription factor with YRPW motif 1): EXP from CTD PMID:17804716
- HILPDA: EXP from CTD PMID:27935865
- HMOX1: EXP from CTD PMID:15688187
- HNF1B: EXP from CTD PMID:39887605
- HRAS: EXP from CTD PMID:10779650
- HTRA1: EXP from CTD PMID:27935865
- ID3: EXP from CTD PMID:21552421
- IDS: EXP from CTD PMID:27935865
- IER2: EXP from CTD PMID:27935865
- IFNG (interferon gamma): EXP from CTD PMID:7614408
- IGBP1: EXP from CTD PMID:21339737
- IKBKG (inhibitor of nuclear factor kappa B kinase regulatory subunit gamma): EXP from CTD PMID:17114358
- IL10 (interleukin 10): EXP from CTD PMID:14587096
- IL1B: EXP from CTD PMID:22369883
- IL1R2 (interleukin 1 receptor type 2): EXP from CTD PMID:27935865
- IL2: EXP from CTD PMID:18298334
- IL24: EXP from CTD PMID:12830052
- IL6: EXP from CTD PMID:26372664
- IQSEC1: EXP from CTD PMID:27935865
- IRF4: EXP from CTD PMID:35915169
- JAG1: EXP from CTD PMID:17804716
- JUN: EXP from CTD PMID:20716630
- JUNB: EXP from CTD PMID:16289808
- JUND: EXP from CTD PMID:27935865
- KCNJ15: EXP from CTD PMID:39725264
- KDR: EXP from CTD PMID:35917945
- KRAS: EXP from CTD PMID:10223196; ISO PMID:19966866
- LECT2: EXP from CTD PMID:30453282
- LINC00115: EXP from CTD PMID:34643030
- LINC01089: EXP from CTD PMID:34561789
- LMNTD1: EXP from CTD PMID:15064703
- MAD1L1: TAS PMID:11423979
- MAP2K3: IEP PMID:24233520
- MAP2K7: EXP from CTD PMID:21317887
- MAP4K4 (mitogen-activated protein kinase kinase kinase kinase 4): EXP from CTD PMID:27935865
- MAPK1: EXP from CTD PMID:11884234
- MAPK14: EXP from CTD PMID:17468755 | ameliorates, ISO PMID:31969449
- MAPK3: EXP from CTD PMID:11884234
- MARCKS: EXP from CTD PMID:27935865
- MCL1: EXP from CTD PMID:19903766
- MET: EXP from CTD PMID:20934974
- MIR1-1: ISO from CTD PMID:23761296
- MIR10A: EXP from CTD PMID:25105010
- MIR1246: EXP from CTD PMID:35894553
- MIR127: EXP from CTD PMID:25105010
- MIR136: EXP from CTD PMID:25105010
- MIR146A: EXP from CTD PMID:25105010
- MIR154: EXP from CTD PMID:25105010
- MIR155 (microRNA 155): EXP from CTD PMID:25105010
- MIR193A (microRNA 193a): EXP from CTD PMID:25105010
- MIR21: EXP from CTD PMID:27323401
- MIR222 (microRNA 222): EXP from CTD PMID:25105010
- MIR224: EXP from CTD PMID:25105010
- MIR302D: EXP from CTD PMID:25105010
- MIR30A: EXP from CTD PMID:25105010
- MIR31: EXP from CTD PMID:20237410
- MIR34B: EXP from CTD PMID:21339737
- MIR34C: EXP from CTD PMID:25105010
- MIR369: EXP from CTD PMID:25105010
- MIR370: EXP from CTD PMID:25105010
- MIR409: EXP from CTD PMID:25105010
- MIR410 (microRNA 410): EXP from CTD PMID:25105010
- MIR432: EXP from CTD PMID:25105010
- MIR4435-2HG: EXP from CTD PMID:25888808
- MIR487B: EXP from CTD PMID:25105010
- MIR494: EXP from CTD PMID:25105010
- MIR511: EXP from CTD PMID:25105010
- MIR607: EXP from CTD PMID:34643030
- MIR938: EXP from CTD PMID:25105010
- MIR98: EXP from CTD PMID:27270317
- MIRLET7BHG: EXP from CTD PMID:26199339
- MMP1 (matrix metallopeptidase 1): EXP from CTD PMID:23548910
- MMP10 (matrix metallopeptidase 10): EXP from CTD PMID:22022614
- MMP7: IEP PMID:19596921
- MMP9: IEP PMID:17914564; IEP PMID:20216542
- MPO: EXP from CTD PMID:12111688
- MPP1: EXP from CTD PMID:21552421
- MTHFR: EXP from CTD PMID:17389614
- MTOR: treatment, ISO PMID:19966866
- MUC12: EXP from CTD PMID:29054765
- MUC16: EXP from CTD PMID:29552305
- MYC: EXP from CTD PMID:16289808
- MYO18B: EXP from CTD PMID:29054765
- NAT1: susceptibility, IAGP PMID:9626964
- NFE2L2: EXP from CTD PMID:31227482
- NFYA (nuclear transcription factor Y subunit alpha): EXP from CTD PMID:16271038
- NOS2: EXP from CTD PMID:12460898
- NOTCH2: EXP from CTD PMID:17804716
- NOTCH3: EXP from CTD PMID:17804716
- NPPA: EXP from CTD PMID:18717826
- NQO1 (NAD(P)H quinone dehydrogenase 1): IAGP PMID:12018106 | susceptibility, IAGP PMID:15781212; IAGP PMID:18798003
- NRG1: EXP from CTD PMID:28604730
- OGG1: EXP from CTD PMID:17441966
- PCNA: EXP from CTD PMID:11884234
- PDCD1: EXP from CTD PMID:34166680
- PDCD4: EXP from CTD PMID:27323401
- PDGFRB: ISO PMID:17050049
- PDLIM4: EXP from CTD PMID:27935865
- PGGT1B: EXP from CTD PMID:22028818
- PIK3CA: EXP from CTD; TAS PMID:16847462
- PLAU: severity, IEP PMID:2054790
- PON1: EXP from CTD PMID:16323636
- PPBP (pro-platelet basic protein): EXP from CTD PMID:27935865
- PPP1R9B: severity, IEP PMID:21598252
- PRDX1: EXP from CTD PMID:22537621
- PRDX6: EXP from CTD PMID:23692979
- PRKN: EXP from CTD PMID:19946270
- PTEN: EXP from CTD PMID:17909629
- PTGIS: EXP from CTD PMID:11830527
- PTMA: EXP from CTD PMID:10822126
- PYCARD (PYD and CARD domain containing): EXP from CTD PMID:16778195
- RAD52: EXP from CTD PMID:26013599
- RAF1 (Raf-1 proto-oncogene, serine/threonine kinase): EXP from CTD PMID:11884234
- RAMP2: EXP from CTD PMID:17671114
- RARB: EXP from CTD PMID:14656941
- RASSF1 (Ras association domain family member 1): EXP from CTD PMID:18337602; TAS PMID:12222680; TAS PMID:17325427
- RCHY1: EXP from CTD PMID:28191284
- RIOX2: EXP from CTD PMID:15897898
- RNASET2: EXP from CTD PMID:28604730
- ROBO1: EXP from CTD PMID:17671114
- RTEL1: EXP from CTD PMID:28604730
- RUNX3: EXP from CTD PMID:21552421
- SCGB3A2: IEP PMID:19418968; ISO PMID:20466451
- SECISBP2L: EXP from CTD PMID:28604730
- SELENBP1: EXP from CTD PMID:14991897
- SELENOP: EXP from CTD PMID:19058871
- SERPINA1: EXP from CTD PMID:17902193
- SERPING1: EXP from CTD PMID:27935865
- SFTPB (surfactant protein B): EXP from CTD PMID:16570259
- SFTPD: EXP from CTD PMID:14522914
- SIDT2: EXP from CTD PMID:27935865
- SLC3A2: EXP from CTD PMID:26621329
- SLC7A5 (solute carrier family 7 member 5): EXP from CTD PMID:26621329
- SLCO1B3: EXP from CTD PMID:22326869
- SMARCC1: EXP from CTD PMID:21552421
- SMC2: EXP from CTD PMID:27935865
- SND1: EXP from CTD PMID:25940438
- SOX2: EXP from CTD PMID:19801978
- SOX30: EXP from CTD PMID:25435374
- SOX9: EXP from CTD PMID:27935865
- SPP1: EXP from CTD PMID:21552421
- SPRY2: EXP from CTD PMID:15136453
- SRSF1: ISO PMID:15390079
- STAT3 (signal transducer and activator of transcription 3): EXP from CTD PMID:38101582
- STAT5A: EXP from CTD PMID:21552421
- STIM1: EXP from CTD PMID:27863410
- STK11: EXP from CTD PMID:17676035
- STN1: EXP from CTD PMID:28604730
- TEP1 (telomerase associated protein 1): EXP from CTD PMID:11323394
- TERT: EXP from CTD PMID:11323394 | treatment, ISO PMID:19903903
- TFRC (transferrin receptor): EXP from CTD PMID:16904380
- TGFB1: EXP from CTD PMID:11074608
- TGFBR2 (transforming growth factor beta receptor 2): EXP from CTD PMID:11074608
- TLR4: EXP from CTD PMID:19925653
- TLR9: IEP PMID:18763053
- TMEM45A: EXP from CTD PMID:27935865
- TNF: EXP from CTD PMID:14587096
- TP53: EXP from CTD PMID:11798837; IEA from GAD PMID:15118671; ISO PMID:10564948; 1 more
- TP63: EXP from CTD PMID:20871597
- TP73: EXP from CTD PMID:28212736
- TSC1: ISO PMID:19966866
- TSC2: EXP from CTD PMID:30008631
- TSHR: EXP from CTD PMID:9062474
- TTR: EXP from CTD PMID:17902193
- TYMS: EXP from CTD PMID:18281538
- TYRP1: EXP from CTD PMID:21552421
- UGT2B17: EXP from CTD PMID:17416778
- USP18: EXP from CTD PMID:27980214
- VHL: EXP from CTD PMID:16061637
- WNT5A: EXP from CTD PMID:23349696
- WT1: EXP from CTD PMID:14961577
- XPC: EXP from CTD PMID:17325666
- ZNF595: EXP from CTD PMID:29054765
- ZNF812P: EXP from CTD PMID:29054765

Genes annotated directly: EXP from CTD (6):
SLC67A1, IRF1, BRAF, PPP2R1B, FASLG, MAP3K8

Shown not to apply (1):
- MMP1 : no association, IAGP PMID:19843588
